microRNA set: Capn10
Species: Mus musculus
Database: miEAA, miRTarBase mature

microRNAs (1):
mmu-miR-26a-5p
